STK16 (serine/threonine kinase 16)
Homo sapiens, KEA3, PhosphoSitePlus 2021 library

Content: substrates from PhosphoSitePlus

Substrates (2):
- DRG1 (developmentally regulated GTP binding protein 1)
- STK16 (serine/threonine kinase 16)
